# GO0071276 cellular response to cadmium ion

Organism: Homo sapiens
Source: miEAA, miRWalk GO mature

microRNAs (15):
- hsa-miR-128-3p
- hsa-miR-215-5p
- hsa-miR-26b-5p
- hsa-miR-503-5p
- hsa-let-7b-5p
- hsa-miR-155-5p
- hsa-miR-335-5p
- hsa-miR-148b-3p
- hsa-miR-1-3p
- hsa-miR-192-5p
- hsa-miR-124-3p
- hsa-miR-196a-5p
- hsa-miR-122-5p
- hsa-miR-98-5p
- hsa-miR-16-5p
